Gene list: MP_PALE_LUNG
Species: Mus musculus
Database: MSigDB 2026.2.Mm, Mammalian Phenotype Ontology
Description: lung lacking normal reddish coloration; often occurs with a bloodless or reduced vasculature condition
Exact source: MP:0010887

Members (6):
Ptges3, Errfi1, Atp23, Wwtr1, Adam17, Creb1
